Organism: Mus musculus
Source: miEAA, miRPathDB GO Biological process mature

microRNAs (9):
- mmu-miR-654-5p
- mmu-miR-1948-3p
- mmu-miR-1960
- mmu-miR-201-5p
- mmu-miR-568
- mmu-miR-148a-3p
- mmu-miR-148b-3p
- mmu-miR-125b-2-3p
- mmu-miR-152-3p

microRNA set: positive regulation of cysteine-type endopeptidase activity
